prostate carcinoma
Homo sapiens, Rat Genome Database disease ontology annotations

A prostate cancer that has material basis in abnormally proliferating cells derives from epithelial cells.

Identifier: DOID:10286
Synonyms: carcinoma of prostate
Parent terms: is a prostate cancer; is a carcinoma
Child terms with annotated genes: castration-resistant prostate carcinoma (13); prostate adenocarcinoma (51); prostate small cell carcinoma (1); prostate carcinoma in situ (51)
Evidence codes: IAGP association of genotype and phenotype; IDA direct assay; IEP expression pattern; IMP mutant phenotype; ISO sequence orthology

Genes annotated directly (41):
- PDGFB (platelet derived growth factor subunit B): ISO PMID:23297038
- CGA (glycoprotein hormones, alpha polypeptide): IEP PMID:12180238
- MGP (matrix Gla protein): IEP PMID:1399132
- MMP7 (matrix metallopeptidase 7): ISO PMID:11406539
- SKP2 (S-phase kinase associated protein 2): IMP PMID:12670908
- HDAC2 (histone deacetylase 2): disease progression, IEP PMID:18212746
- PRKCA (protein kinase C alpha): IMP PMID:9474241
- JUN (Jun proto-oncogene, AP-1 transcription factor subunit): IEP PMID:16413376
- CASP6 (caspase 6): ISO PMID:11406539
- SPP1 (secreted phosphoprotein 1): IDA PMID:16331611
- HDAC3 (histone deacetylase 3): IEP PMID:18212746
- SPINT1 (serine peptidase inhibitor, Kunitz type 1): disease progression, IEP PMID:16492908
- INHA (inhibin subunit alpha): IAGP PMID:11818495
- BAD (BCL2 associated agonist of cell death): IEP PMID:11781193
- NME1 (NME/NM23 nucleoside diphosphate kinase 1): IEP PMID:8618340
- TP73 (tumor protein p73): disease progression, IEP PMID:16254107
- BCL2L1 (BCL2 like 1): IMP PMID:17653717
- STAT6 (signal transducer and activator of transcription 6): IDA PMID:11912448
- ATF4 (activating transcription factor 4): treatment, IDA PMID:25680860
- CRKL (CRK like proto-oncogene, adaptor protein): IEP PMID:16391854
- AKT2 (AKT serine/threonine kinase 2): treatment, IMP PMID:24838891
- EIF3H (eukaryotic translation initiation factor 3 subunit H): IAGP PMID:14997205
- E2F5 (E2F transcription factor 5): ameliorates, IMP PMID:33390186
- BAX (BCL2 associated X, apoptosis regulator): disease progression, IEP PMID:17454944
- AZGP1 (alpha-2-glycoprotein 1, zinc-binding): exacerbates, IDA PMID:11309332
- BMP4 (bone morphogenetic protein 4): disease progression, IEP PMID:16519147
- BCL2L14 (BCL2 like 14): IEP PMID:14999772
- SARS1 (seryl-tRNA synthetase 1): IEP PMID:26317032
- TMBIM6 (transmembrane BAX inhibitor motif containing 6): IEP PMID:12875974
- PLK1 (polo like kinase 1): IEP PMID:15948124
- PDGFD (platelet derived growth factor D): disease progression, IEP PMID:21098708
- HMBS (hydroxymethylbilane synthase): IEP PMID:16211407
- MKI67 (marker of proliferation Ki-67): ISO PMID:22268182
- GHRH (growth hormone releasing hormone): IEP PMID:12364462
- CHI3L1 (chitinase 3 like 1): severity, IEP PMID:16372331
- ANGPT1 (angiopoietin 1): IEP PMID:11326698
- BMP2 (bone morphogenetic protein 2): disease progression, IEP PMID:16519147
- STAT3 (signal transducer and activator of transcription 3): IDA PMID:11987152; IMP PMID:18210874
- IGF1R (insulin like growth factor 1 receptor): ISO PMID:18079205
- CDK13 (cyclin dependent kinase 13): ameliorates, IMP PMID:33390186
- MET (MET proto-oncogene, receptor tyrosine kinase): disease progression, IEP PMID:7639332

Further genes annotated to more specific terms (105):
- DNMT3A (DNA methyltransferase 3 alpha)
- NFKBIA (NFKB inhibitor alpha)
- RXRA (retinoid X receptor alpha)
- INSR (insulin receptor)
- SMAD4 (SMAD family member 4)
- LRP1 (LDL receptor related protein 1)
- CD9 (CD9 molecule)
- BTG2 (BTG anti-proliferation factor 2)
- FGFR2 (fibroblast growth factor receptor 2)
- CLU (clusterin)
- AKT1 (AKT serine/threonine kinase 1)
- ST14 (ST14 transmembrane serine protease matriptase)
- CTNNB1 (catenin beta 1)
- LEF1 (lymphoid enhancer binding factor 1)
- RELA (RELA proto-oncogene, NF-kB subunit)
- PDGFA (platelet derived growth factor subunit A)
- HRAS (HRas proto-oncogene, GTPase)
- IKBKB (inhibitor of nuclear factor kappa B kinase subunit beta)
- CHD4 (chromodomain helicase DNA binding protein 4)
- NCOA2 (nuclear receptor coactivator 2)
- CYP19A1 (cytochrome P450 family 19 subfamily A member 1)
- TIMP4 (TIMP metallopeptidase inhibitor 4)
- PIK3CA (phosphatidylinositol-4,5-bisphosphate 3-kinase catalytic subunit alpha)
- ZNF367 (zinc finger protein 367)
- STAT5A (signal transducer and activator of transcription 5A)
- BRCA2 (BRCA2 DNA repair associated)
- RAF1 (Raf-1 proto-oncogene, serine/threonine kinase)
- PAM (peptidylglycine alpha-amidating monooxygenase)
- DNMT1 (DNA methyltransferase 1)
- ADIPOQ (adiponectin, C1Q and collagen domain containing)
- AURKB (aurora kinase B)
- KDR (kinase insert domain receptor)
- KRAS (KRas proto-oncogene, GTPase)
- BIRC6 (baculoviral IAP repeat containing 6)
- FGF6 (fibroblast growth factor 6)
- TERT (telomerase reverse transcriptase)
- CREB3L4 (cAMP responsive element binding protein 3 like 4)
- BIRC7 (baculoviral IAP repeat containing 7)
- MAP2K4 (mitogen-activated protein kinase kinase 4)
- MAP2K7 (mitogen-activated protein kinase kinase 7)
- SLC30A4 (solute carrier family 30 member 4)
- CAMK2N1 (calcium/calmodulin dependent protein kinase II inhibitor 1)
- MAP2K1 (mitogen-activated protein kinase kinase 1)
- GSTP1 (glutathione S-transferase pi 1)
- CD46 (CD46 molecule)
- TMPRSS2 (transmembrane serine protease 2)
- MYC (MYC proto-oncogene, bHLH transcription factor)
- STK11 (serine/threonine kinase 11)
- ATM (ATM serine/threonine kinase)
- CARM1 (coactivator associated arginine methyltransferase 1)
- LOC126806658
- ADIPOR1 (adiponectin receptor 1)
- CCNB1 (cyclin B1)
- MT2A (metallothionein 2A)
- MAPK1 (mitogen-activated protein kinase 1)
- FGF2 (fibroblast growth factor 2)
- BRAF (B-Raf proto-oncogene, serine/threonine kinase)
- CDH1 (cadherin 1)
- FGF8 (fibroblast growth factor 8)
- BIN1 (bridging integrator 1)
- CDKN1B (cyclin dependent kinase inhibitor 1B)
- DNMT3B (DNA methyltransferase 3 beta)
- TRIM24 (tripartite motif containing 24)
- ILK (integrin linked kinase)
- NUF2 (NUF2 component of NDC80 kinetochore complex)
- TP63 (tumor protein p63)
- PRKCQ (protein kinase C theta)
- FZD4 (frizzled class receptor 4)
- AURKA (aurora kinase A)
- AKT3 (AKT serine/threonine kinase 3)
- CHD1 (chromodomain helicase DNA binding protein 1)
- PTGS2 (prostaglandin-endoperoxide synthase 2)
- PIK3CB (phosphatidylinositol-4,5-bisphosphate 3-kinase catalytic subunit beta)
- ESR2 (estrogen receptor 2)
- AREG (amphiregulin)
- PTEN (phosphatase and tensin homolog)
- PIM1 (Pim-1 proto-oncogene, serine/threonine kinase)
- CHUK (component of inhibitor of nuclear factor kappa B kinase complex)
- GRB2 (growth factor receptor bound protein 2)
- AR (androgen receptor)
- MAP2K6 (mitogen-activated protein kinase kinase 6)
- ANG (angiogenin)
- PDPK1 (3-phosphoinositide dependent protein kinase 1)
- ASF1B (anti-silencing function 1B histone chaperone)
- ZNF217 (zinc finger protein 217)
- ESR1 (estrogen receptor 1)
- CCND1 (cyclin D1)
- PHB1 (prohibitin 1)
- AKR1C3 (aldo-keto reductase family 1 member C3)
- STAT1 (signal transducer and activator of transcription 1)
- CCNE1 (cyclin E1)
- AMACR (alpha-methylacyl-CoA racemase)
- HDAC1 (histone deacetylase 1)
- FGFR1 (fibroblast growth factor receptor 1)
- IGF1 (insulin like growth factor 1)
- TOP2B (DNA topoisomerase II beta)
- TP53 (tumor protein p53)
- CSF1R (colony stimulating factor 1 receptor)
- CENPK (centromere protein K)
- KDM1A (lysine demethylase 1A)
- PDGFRA (platelet derived growth factor receptor alpha)
- CCNE2 (cyclin E2)
- PRSS8 (serine protease 8)
- FLT1 (fms related receptor tyrosine kinase 1)
- APEX1 (apurinic/apyrimidinic endodeoxyribonuclease 1)
